Gene list: PMC10568316__F2
Species: Homo sapiens
Database: Harmonizome dataset PFOCR Pathway Figure Associations 2024
Description: Mφ-related inflammatory signaling pathways in NEC (Pathway Figure Optical Character Recognition, )
Study: PMC10568316
Link: https://pfocr.wikipathways.org/figures/PMC10568316__F2.html
Set type: pathway
Association: protein-pathway associations extracted from figures in published literature
Measurement: association by literature curation

Genes (9):
GSDMD, HMGB1, IRAK1, IRAK4, MYD88, NLRP3, TLR4, TNF, TRAF6
